# positive regulation of integrin-mediated signaling pathway

Organism: Caenorhabditis elegans
Source: Gene Ontology annotations
Aspect: biological process
Evidence codes: IBA biological aspect of ancestor

Any process that activates or increases the frequency, rate or extent of integrin-mediated signaling pathway.

Genes annotated directly (2):
- pin-2 (LIM domain-containing protein pin-2): involved in, IBA
- unc-97 (LIM domain-containing protein unc-97): involved in, IBA

Identifier: GO:2001046
Synonyms: positive regulation of integrin-mediated signalling pathway
Parent terms: is a positive regulation of signal transduction; is a regulation of integrin-mediated signaling pathway
Regulates: positively regulates integrin-mediated signaling pathway
